Factor: ZNF213 (zinc finger protein 213)
Species: Homo sapiens
Database: ChIP-Atlas target genes
Method: ChIP-seq peaks within 1 kb of the transcription start site, averaged over public experiments; at most 1,000 genes are listed

Genes ranked by mean peak score (1000):
MOB3A, IZUMO4, RPS15, PAPOLA, SS18, MED15, GFOD2, NAA20, SH2D3C, ENAH, LUC7L, CYP2S1, SIN3A, YOD1, ARHGEF3, DISP3, PAIP2, ZNF536, SCARB1, TRIM26, PDIA4, TMEM141, NDUFAF5, ESF1, POLR2J3,
GRHL3, MTARC1, RBM18, MRRF, NATD1, RPL28, MOSMO, MIDEAS, PSMG4, SPAG7, TTC1, ECPAS, MARCHF5, CPEB3, RAB39A, EGR3, LRP6, MED30, MTO1, WEE1, BRWD1, GPN2, SNX24, ZNF518B, RND1,
PHKB, ITFG1, ANKRD13A, SYMPK, FOXA3, PDK4, VCAN, TSC1, GFI1B, TFPT, PRPF31, UMAD1, KXD1, SREK1, NRTN, ZNF3, MAP7D3, PRDX2, ZC3H4, HARBI1, ATG13, RPS8, WARS2, KLF2, KIRREL1,
GBA1, SRRM2, ARHGEF2, UCK2, UBN1, GLYR1, DCAF5, TRIM15, GPAT3, DDB2, BOLA3, FADS2, UTP18, MRPS15, MBTD1, CSNK2A2, ZYX, TMEM86A, CWC25, RAB5A, EFHB, NDUFS7, SCN4B, EXOG, PLEKHG2,
C3orf52, NOL6, PTPN13, ZBTB4, POLR2A, PAXBP1, DMAP1, PLEKHB2, NCOA7, ZNF607, KCTD13, MTF2, SPEF2, RNF40, CFAP119, AGPAT3, CNOT1, DNAAF3, C1orf115, COX8A, RFX5, SLC35E2B, SEC22A, NOP16, HIGD2A,
RNPS1, MED21, CHPT1, CCDC6, HEXIM1, FRA10AC1, PAFAH2, SSBP1, NADK, SENP2, BACE2, INTS7, DTL, TEX19, GRN, ADAR, REXO5, RBSN, R3HCC1, ERI2, SPATS2L, DRC8, HOXB13, FEM1C, ARMC8,
ZNF790, ENOX1, GTF2H2C_2, USP35, KCTD21, ZKSCAN2, ZAR1L, SLC30A5, BRCA2, WDFY3, PPOX, TRAF6, RAG1, GRP, STX16, NUF2, PPRC1, GAPDH, P4HA2, ZMPSTE24, IQGAP2, DPP9, MDGA1, ZBTB45, SDHA,
CCDC127, NPEPPS, ITGB3BP, EFCAB7, PSMA2, MRPL32, GSK3B, CASC3, NDUFS3, KBTBD4, LOC112694756, PTAR1, ZNF92, CLPB, SNX14, CALM1, BRPF1, OXR1, INTS12, GSTCD, PEX3, CLCC1, TSLIG2, ADAT2, SSBP2,
CNPY3, TBL3, ITFG2, B3GALNT2, ZBED1, DHRSX, RPL27, ZNF224, NME1-NME2, NME1, AURKAIP1, USP47, MED13L, SFSWAP, DSTYK, WDR36, RBBP5, PDZD9, PRKAR2A, MRM3, GLOD4, ZNF747, SMC4, NOTCH2NLC, IFT80,
WNT8A, TNPO3, ADPGK, SNRNP70, NFATC4, SMARCD2, PNMT, SLC24A1, INTS14, HOXC5, ZMYM4, COQ3, RRN3, KDM4B, PTGES2, PAX6, NFKBIL1, ATP6V1G2, NBN, MED23, KLHDC8B, ATF6, KPNA5, DYNLL1, DSC3,
TIMELESS, LRRC8B, KLHL20, ECH1, DPH7, RPL5, ZNF574, RFX1, MRTFA, ST20-MTHFS, SNAP29, PI4KA, STK35, GTF2H2C, RSRP1, POLR2E, PDE4A, HAGH, FAHD1, ARL1, SPRYD7, HEBP2, PKM, PARM1, HEXA,
ZMYND15, TEFM, POLR3D, CXCL16, BAG6, RBM33, SRFBP1, SF3A3, MTFMT, TMEM259, SIRT4, TIMM50, STAT6, PCID2, CUL4A, ZNF529, TMEM222, SMG5, WDR74, CCDC97, WTAP, SOD2, MAN2C1, SMAP1, RP2,
RBL1, PAF1, LAMP1, INO80, SYVN1, SMG7, SIRT2, NFKBIB, KAT8, AP3B2, ZNF302, TPT1, GPR107, SMARCC2, SF3B2, POLG, TMEM68, TGS1, EIF1AD, BANF1, ZNF233, TMEM87A, GANC, PEX39, ZDHHC14,
SBNO1, SKA2, PRR11, GALNTL5, SDC4, KIAA0319, GAS2L3, FRMPD1, VPS35L, MCRIP1, MAP3K10, CCDC107, SORBS1, PRKAR1A, DAB2, GTF2H4, TMEM242, MATR3, GADD45B, UIMC1, RPS14, REXO4, CD160, SOX8, LMF1,
C7orf25, AUNIP, ZBTB25, ZBTB1, RTL5, NID1, IL17F, WDR11, ZNF382, TMEM248, FGF2, ALG10B, CCNL1, ZNF181, PWP1, MRPL48, RWDD2A, PPP5D1P, PGM3, CALM3, NOL12, KDM3A, DRG2, METTL13, CCDC59,
WWOX, NOTCH2NLA, H4C15, H4C14, DNAJC18, SYNCRIP, ZNF571, ZNF540, TSFM, ZNF461, VPS45, OTULINL, EIF2D, ABCB10, ZNF221, EIF3F, BRMS1L, TMX2, SRSF7, MED19, KMT2D, IRF9, ZNF829, ZNF568, RPS29,
GSTA4, ATAD3A, SMG8, ENDOV, IPO4, UBOX5, FASTKD5, RSPH4A, CIC, ARFGEF2, ZNF260, CDIPT, DRC2, BCAR3, ZNF565, ZNF165, ZNF146, P4HB, SLC71A2, ATXN7L2, SMIM32, RPL37, TRMT2B, SLC25A16, POLR3B,
VTA1, NMBR, TBC1D13, FZD1, ZNF527, GTF2H2, GARS1, DNAH2, DNAJB12, DDX41, NUDT15, CHD3, THNSL1, RAB33B, PDP1, ANKRD17, DCAF10, BLOC1S1, USP30, CEBPG, ANKRD36C, OXSM, NGLY1, FAM110A, BMS1,
RPL36, NCKAP1L, MRPS31, MARCHF6, IFT38, ARMCX3, TATDN3, TAB2, NSL1, MIS18A, SOX5, SGSM1, CHST11, CDK11A, ARHGAP5, STAM2, SNRPE, NOTCH2, ZYG11A, YJU2, RBM34, IPO13, ILF2, HERC5, GTPBP3,
ARL15, AASS, FNBP1L, SMAP2, MRPL38, LRRK2, HMGN4, AP1G1, WDR24, UBE2Q1, MYNN, IQCH, HAUS5, CLK3, AAGAB, UTP3, TCTA, RTTN, RHOA, H4C3, CCNC, HEMK2, GABBR1, CACNB3, CFAP418,
ZNF566, SLX1B, SLX1A, NECAP2, BOLA2B, BOLA2-SMG1P6, BOLA2, VPS33B, DGCR6L, CFAP298-TCP10L, CFAP298, ANGPTL6, ADA, AARS2, SETD1A, FAM168A, CREM, ARL8B, ADPRS, ABTB1, ZNF576, TBCB, SMN2, SMN1, POLR2I,
IRGQ, GRK6, ESCO2, WNT10B, SNRNP35, RRM2B, MCOLN1, DIABLO, TXN2, NLE1, ANKRD13C, MKLN1, INTS2, UQCC6, DBF4B, ZNF839, UCHL3, TACO1, COMMD6, TSNAX, ZBTB40, UBQLN2, RAB11A, FAM133B, CDK12,
DDHD2, SRCAP, PARK7, NME6, LOC730183, CDKN1C, BBLN, SWSAP1, RORA, LNPEP, FBXL17, CZIB, CYP4F11, WRN, SRSF11, PURG, AGMAT, PRICKLE1, PLD3, KPTN, C19orf47, MTRFR, WDR86, TRIP4, SUPT7L,
SLC4A1AP, KDM5C, EBF3, DDX3X, CDC34, ZZEF1, ZNF292, STX18, KLHL27, DCP1A, CYB5D2, PDAP1, MRPL45, ELP3, DCT, BUD31, RPS19, PTPRO, GABPB2, DUS3L, UBE2B, SMURF1, CDKL3, CAPNS1, METTL1,
EEF1AKMT3, CARMIL1, C19orf25, PYGO2, LOC101928120, ENTPD8, PARP2, ZNF428, LUC7L2, FMC1-LUC7L2, FMC1, UFC1, TUT1, PPP6R1, PAK1IP1, HMGCR, C6orf52, SMC1A, RIBC1, QSER1, CCNI, ZC3H6, PHIP, CPN2, SLC25A53,
PROSER3, PRRC2B, KDM5A, CCDC77, YAP1, DUS1L, ANGEL1, ADAMTS3, ABHD17A, ULBP1, SBF2, RANBP2, PDE12, HINT3, AP1G2, SLC43A2, PCNX2, CDC50A, TGFB3, HOXB4, CFAP20, ANKRD52, TSHZ2, TIGAR, RASA3,
PPP1R12A, SLC71A3P, LMAN1, CATSPERG, ZNF383, SFR1, PLEKHM3, GNB2, AMDHD1, RAD51AP1, NUCKS1, HEXB, FGFR1, EXO1, FERRY3, ZFP30, IFRD2, EFTUD2, DNAAF19, ABCA3, MARK1, GOLGA3, ERAP1, DCLRE1B, AP4B1,
TIMM22, PHRF1, IDI1, ZCCHC24, TMEM9B, PRMT5, NRSN2, GTF3C5, GINS4, ACER3, TRPM6, PTCH1, CITED2, STAT3, NRL, LPAR3, DCAF11, TLE3, NICN1, PRPSAP1, EIF2S1, ATP6V1D, TTC23L, ST3GAL2, NAPSA,
KNSTRN, HDGFL3, HARS2, HARS1, GOSR2, PPEF1, ATG101, TMEM101, PIK3R3, ZNFX1, VPS33A, RMND1, NEURL1B, MAGED2, ILF3, IGFL4, FAU, CDIP1, CCNE1, DCPH1, THOC2, HOXB9, IFT56, TMED1, PIH1D2,
NKAPD1, NDUFA2, IK, CYREN, CAMK2N1, PEAK1, NUP205, LASP1, HMG20A, FANCD2, CYP1A1, ACACA, ZDHHC12, WNT2B, SCN1B, RBM7, PAK4, H4C8, C11orf71, ZNF567, NDUFAF1, COX16, C17orf75, ZNF408, ZER1,
PRR19, PAFAH1B3, H2BC12, H2AC12, DOHH, ARHGAP1, SDE2, MAST3, EXOSC5, DHX8, BCKDHA, TESC, MUC4, KAT5, HEMK1, FAM240A, CNOT6, ALG10, WDR18, POLE4, GGN, FAM234A, ARIH1, AKT2, ZNF18,
SIK1B, SIK1, SEC13, RRP15, NUP155, DGKH, RPL32, PSMG2, PPP1R7, PASK, FAT4, DLX1, CEP76, XTBD1, CCDC124, C12orf57, BLVRB, TRMT1, ZCCHC4, WDHD1, SOCS4, PIGW, MYO19, HNRNPA0, TMEM9,
HSP90AB1, CCT2, YIPF2, TIMM29, SNAP47, NUDCD3, NBPF1, JMJD4, IL12RB1, CHPF2, AP2A1, LRRC37B, BRIX1, YWHAQ, STN1, SAR1B, RNF6, PRRT3, PANK1, NRN1, GEM, FUS, EBF1, CLTC, C2orf42,
TOR1AIP1, SSH2, RPS3A, RNF24, PPP4R3A, NUDT9, HCFC2, GLT8D2, ESPN, EFCAB5, DPH5, CCAR2, SPRING1, RNFT2, NUP214, NBPF11, ANP32E, RPL11, PRDM6, KITLG, ZNF674, TNFRSF10D, TCTN3, RPS4X, RASSF2,
MUC1, HAS2, AP3M1, ADK, WDR87, SIPA1L3, MRPL44, SLC60A2, EIF4B, CEP70, USP16, SLC33A1, RPL21, PDCD5, KPNB1, HES1, DIAPH1, ZNF668, ZNF646, ZKSCAN4, TPRKB, FLNA, EIF2B3, ECE1, TRAPPC9,
RABGAP1L, HPS1, GPR68, FAM131B, TDRD3, PRRT4, CHAC2, ZNF793, TBPL1, SUDS3, H2BC26, H2AC25, CSTF2T, ATL2, ZNF285CP, ZCRB1, PPHLN1, NSFL1C, NFYC, KBTBD11, BRF2, TRIP12, TAB1, STAC2, PSD,
POLD1, HSDL2, HIGD1A, FBXO36, DVL2, DCXR, ARL14EP, ZBTB35, VPS25, SEMA6A, RPLP0, DCLRE1C, SPDYE14, SPDYE10, SAMD4B, RPL15, PPIP5K2, NKIRAS1, MTMR8, MRTO4, MRPS7, GIN1, GGA3, EMC1, ACTA2,
TRNT1, RPS7, PSME3, PIGO, KDSR, HASPIN, H4C11, C15orf61, ATG5, ZNF850, TRAF4, SLC44A1, SELENOH, RAC1, MED25, EIF4A2, BLOC1S5, ZNF335, UBE3B, SUPV3L1, SIN3B, PRRG2, NOSIP, NME2, CHCHD3,
ADRM1, YWHAE, YARS2, TBC1D4, SEC22B, PACS2, MLEC, JADE1, GINS1, FBXL19, DPY19L4, CCDC88C, BRF1, ATP6V0E2, SLIT2, SLC35E2A, MED16, GINS3, ASAP2, TTI2, SMARCAL1, PGS1, PCBP2, OGT, GTF3C3,
ANO8, TIMM17A, SESN1, SDR39U1, PRDX1, KGD4, HSPA6, HDAC1, FAM107B, CUL5, COG2, CEP57L1, XKR8, WDR6, RNF19B, POLR2J, KMT2B, FAM120AOS, FAM120A, DHX16, COMMD4, CMBL, ZNF773, ZNF45, LGALS8
